# LEOPARD Syndrome

Organism: Homo sapiens
Source: DisGeNET, curated associations
Class: Disease or Syndrome

Associated genes (22):
- PTPN11 (protein tyrosine phosphatase non-receptor type 11): score 1.00; CLINGEN, CTD, GENOMICS_ENGLAND; 14 papers
- RAF1 (Raf-1 proto-oncogene, serine/threonine kinase): score 0.77; CLINGEN, CTD, GENOMICS_ENGLAND; 7 papers
- BRAF (B-Raf proto-oncogene, serine/threonine kinase): score 0.65; CLINGEN, GENOMICS_ENGLAND; 6 papers
- MAP2K1 (mitogen-activated protein kinase kinase 1): score 0.52; CLINGEN, GENOMICS_ENGLAND; 4 papers
- SOS1 (SOS Ras/Rac guanine nucleotide exchange factor 1): score 0.33; CLINGEN; 0 papers
- EPHA2 (EPH receptor A2): score 0.31; CTD; 1 papers
- HRAS (HRas proto-oncogene, GTPase): score 0.31; CLINGEN; 0 papers
- KRAS (KRas proto-oncogene, GTPase): score 0.31; CLINGEN; 0 papers
- PTEN (phosphatase and tensin homolog): score 0.31; CTD; 1 papers
- SHOC2 (SHOC2 leucine rich repeat scaffold protein): score 0.31; CLINGEN; 0 papers
- NRAS (NRAS proto-oncogene, GTPase): score 0.30; CLINGEN; 4 papers
- PPP1CB (protein phosphatase 1 catalytic subunit beta): score 0.30; CLINGEN; 0 papers
- MAP2K2 (mitogen-activated protein kinase kinase 2): score 0.30; CLINGEN; 0 papers
- RASA1 (RAS p21 protein activator 1): score 0.30; CLINGEN; 0 papers
- RASA2 (RAS p21 protein activator 2): score 0.30; CLINGEN; 0 papers
- RIT1 (Ras like without CAAX 1): score 0.30; CLINGEN; 0 papers
- RRAS (RAS related): score 0.30; CLINGEN; 0 papers
- SOS2 (SOS Ras/Rho guanine nucleotide exchange factor 2): score 0.30; CLINGEN; 0 papers
- LZTR1 (leucine zipper like post translational regulator 1): score 0.30; CLINGEN; 0 papers
- PPP1R13L (protein phosphatase 1 regulatory subunit 13 like): score 0.30; GENOMICS_ENGLAND; 3 papers
- MRAS (muscle RAS oncogene homolog): score 0.30; CLINGEN; 0 papers
- A2ML1 (alpha-2-macroglobulin like 1): score 0.30; CLINGEN; 0 papers

UMLS: C0175704
